# adrenal gland disease

Organism: Caenorhabditis elegans
Source: Alliance of Genome Resources disease annotations
Evidence codes: IEA electronic annotation

An endocrine system disease that is located in the adrenal gland.

Associated genes (14):
- mec-10 (Degenerin mec-10): implicated via orthology, IEA based on SCNN1B (Hsa)
- unc-8 (Degenerin unc-8): implicated via orthology, IEA based on SCNN1B (Hsa)
- mec-4 (Degenerin mec-4): implicated via orthology, IEA based on SCNN1B (Hsa)
- C03H5.4 (Phospholipase A2): marker via orthology, IEA based on Pla2g2a (Rno)
- asic-1 (Degenerin-like protein asic-1): implicated via orthology, IEA based on SCNN1B (Hsa)
- tol-1 (TIR domain-containing protein): marker via orthology, IEA based on Tlr4 (Rno)
- deg-1 (Degenerin deg-1): implicated via orthology, IEA based on SCNN1B (Hsa)
- asic-2 (Degenerin-like protein asic-2): implicated via orthology, IEA based on SCNN1B (Hsa)
- ced-9 (Apoptosis regulator ced-9): marker via orthology, IEA based on Bcl2 (Rno)
- unc-105 (Degenerin-like protein unc-105): implicated via orthology, IEA based on SCNN1B (Hsa)
- rhr-1 (Ammonium transporter AmtB-like domain-containing protein): marker via orthology, IEA based on Rhcg (Rno)
- del-1 (Amiloride-sensitive sodium channel subunit alpha;Degenerin del-1): implicated via orthology, IEA based on SCNN1B (Hsa)
- del-4 (Amiloride-sensitive sodium channel): implicated via orthology, IEA based on SCNN1B (Hsa)
- C07E3.9 (Phospholipase A2): marker via orthology, IEA based on Pla2g2a (Rno)

Further genes annotated to more specific terms (59):
- acox-1.1 (Acyl-coenzyme A oxidase acox-1.1)
- acox-1.2 (Acyl-coenzyme A oxidase acox-1.2)
- acox-1.3 (Acyl-coenzyme A oxidase acox-1.3)
- acox-1.4 (Acyl-coenzyme A oxidase acox-1.4)
- acox-1.5 (putative acyl-coenzyme A oxidase acox-1.5)
- acox-1.6 (Acyl-coenzyme A oxidase)
- acs-14 (4-coumarate--CoA ligase)
- asp-1 (Aspartic protease 1)
- asp-12 (Peptidase A1 domain-containing protein)
- asp-15 (Peptidase A1 domain-containing protein)
- asp-16 (Peptidase A1 domain-containing protein)
- asp-17 (Aspartic protease 17)
- asp-18 (Peptidase A1 domain-containing protein)
- asp-3 (Aspartic protease 3)
- asp-4 (Aspartic protease 4)
- asp-5 (Peptidase A1 domain-containing protein)
- asp-7 (Peptidase A1 domain-containing protein)
- cca-1 (Voltage-dependent T-type calcium channel subunit alpha)
- cki-2 (Cyclin-dependent kinase inhibitor domain-containing protein)
- clh-2 (Chloride channel protein)
- clh-3 (Chloride channel protein;Chloride channel protein clh-3)
- clh-4 (Chloride channel protein)
- cri-2 (Putative metalloproteinase inhibitor tag-225)
- cyp-44A1 (putative cytochrome P450 CYP44)
- dop-2 (Dopamine receptor 2)
- emb-8 (NADPH--cytochrome P450 reductase)
- gop-1 (Protein CLEC16A homolog)
- gsa-1 (Guanine nucleotide-binding protein G(s) subunit alpha)
- irk-1 (Inward rectifier potassium channel irk-1)
- irk-2 (Inward rectifier potassium channel irk-1)
- irk-3 (IRK_C domain-containing protein;Inward rectifier potassium channel C-terminal domain-containing protein)
- K03B8.6 (uncharacterized protein)
- kin-1 (cAMP-dependent protein kinase catalytic subunit)
- kin-2 (cAMP-dependent protein kinase regulatory subunit)
- lgc-36 (Ligand-Gated ion Channel)
- lgc-37 (Ligand-Gated ion Channel)
- lsd-1 (Lysine-specific histone demethylase)
- nkcc-1 (Solute carrier family 12 member 1;Solute carrier family 12 member 9)
- nnt-1 (NAD(P) transhydrogenase, mitochondrial)
- ntr-1 (G-protein coupled receptors family 1 profile domain-containing protein;Nematocin receptor 1)
- ntr-2 (Nematocin receptor 2)
- pde-6 (Phosphodiesterase;putative 3',5'-cyclic phosphodiesterase pde-6)
- pmp-1 (ABC transporter domain-containing protein)
- pmp-2 (Peroxisomal Membrane Protein related)
- pmp-4 (ABC transporter domain-containing protein)
- pole-1 (DNA polymerase epsilon catalytic subunit)
- prx-5 (TPR_REGION domain-containing protein)
- ptpn-22 (Protein-tyrosine-phosphatase)
- spr-5 (Lysine-specific histone demethylase 1)
- srp-2 (Serpin domain-containing protein)
- srp-6 (Serpin domain-containing protein)
- srp-7 (Serpin domain-containing protein)
- srp-8 (Serpin domain-containing protein)
- strl-1 (START domain-containing protein;Steroidogenic acute regulatory-like protein 1)
- T28F4.4 (Inverted formin-2;PUM-HD domain-containing protein)
- tbx-8 (T-box transcription factor tbx-8)
- trxr-2 (putative glutathione reductase 2)
- zmp-5 (Peptidase metallopeptidase domain-containing protein)
- zmp-6 (Peptidase metallopeptidase domain-containing protein)

Identifier: DOID:9553
Synonyms: adrenal gland diseases
Parent terms: is a endocrine system disease
Child terms with annotated genes: congenital adrenal hyperplasia (14); familial glucocorticoid deficiency (2); corticosteroid-binding globulin deficiency (4); adrenal cortex disease (35); Adrenal Gland Neoplasms (1); Adrenal Insufficiency (22)
